Mixed connective tissue disease
Homo sapiens, Enrichr library Rare Diseases GeneRIF ARCHS4 Predictions

Set type: genes associated with a disease
Resource: https://www.ncbi.nlm.nih.gov/gene/about-generif

Genes (200):
IFI30, SUN2, RPS6KA1, GRAMD1A, NFKB2, PRKCD, CAPZB, ARHGAP45, IRF5, BCL3, GRK2, CYTH1, RIN3, ARHGAP30, PPM1M, UNC93B1, LSP1, PLAUR, TYMP, AP5Z1, TOM1, TFE3, PTPN6, USF2, C1QA,
IL10RA, PLEKHO2, MYO9B, DNM2, NADK, NFKBIE, OGFR, RNF19B, SIRPA, SLC43A2, CD68, LILRB1, NCF1C, CD4, AMPD3, STXBP2, CSK, TICAM1, TLR2, PPP1R18, EFHD2, SH3BP1, TYK2, AP5B1, EHBP1L1,
CTSS, HCK, NINJ1, SLC15A3, ELF4, ICAM1, ZC3H12A, PILRA, EHD1, MYO1G, LRRC25, GAA, PIM3, IL4R, ARAP1, ANXA11, SDF4, SIGLEC1, CCR1, STK40, GRN, TAP1, WAS, PFKFB3, LRCH4,
TNFRSF14, RELB, MVP, LILRB4, GAK, CYBA, ANAPC2, LAMP1, SIPA1, PNPLA6, VSIR, CYTH4, METRNL, SHKBP1, APOBR, SPHK1, TRIM25, RAB5C, SECTM1, ZYX, SPI1, OSCAR, PLCB2, SEPTIN9, TMBIM1,
MGAT1, STAB1, SIGLEC9, FGR, LILRB3, ARHGAP4, FMNL1, WDR81, CCR5, SLC38A10, CTSD, STX11, ARHGEF1, FCGRT, MAPKAPK2, CLCN7, ADGRE5, NUCB1, IRF7, GNAI2, ELL, CHMP4B, TFEB, RHOG, RAB35,
CTDSP1, ABCD1, HELZ2, CTSH, LAPTM5, THEMIS2, SRC, TNIP1, TYROBP, MAN2B1, VASP, GBP2, TRAPPC14, HLA-B, CEBPB, STAT6, HLA-A, COTL1, NCF2, TBC1D2B, TCIRG1, TNFRSF1A, DPP7, GPSM3, SBNO2,
PSAP, ISY1-RAB43, NOD2, ACSL1, PARP10, LILRB2, CTSZ, NCF1, C1QC, SQOR, TNFRSF1B, HCLS1, IRF1, PIK3R5, NFAM1, RAPGEF1, C5AR1, STAT5A, LITAF, ADORA2A, GRINA, ARHGEF2, ARSA, FURIN, TNFAIP2,
NFKB1, TGFB1, LRP10, FBRS, ADAM8, IFNGR2, RXRA, MSC, TRAF1, TMEM127, GMIP, PLEKHO1, ARRB2, EML3, TMEM259, PML, KCNQ1, ARHGAP27, LGALS9, HLA-E, MAP3K11, ITGAX, CD14, DHX58, EMILIN2
